Organism: Homo sapiens
Source: ChEA3 tissue library, skin
Content: genes co-expressed with the factor in samples of this tissue

Co-expressed genes (300):
FAM221A, CA5A, GEMIN6, SAG, RIMS2, ZNF556, PRR19, KIR3DX1, LDHAL6CP, CHRNA7, ADH4, RP11-307A17.2, RP5-1000K24.2, KCNV1, UNC13C, NPFFR1, ZNF665, TRIM58, FAM9C, BCO2, SPATA6L, ART4, EYS, AC073065.3, RGR,
FCAR, AP002962.1, ZNF382, LINC02898, MORN3, STARD8, FAM74A4, TSLIG3C, GABPB2, NXNL2, ZBTB8B, TMC2, ACBD7, CTRC, TECRL, MOBP, C5AR2, PPP5D1P, ASB4, HTN1, ZNF774, HTRA4, HAMP, CFAP92, TCF23,
ZNF713, FRRS1L, NLRP12, GRAMD4P3, OR51E2, MRPS17P1, NME7, RP11-749H20.3, ZDHHC15, RP11-44F14.1, LRRC57, TMEM212, IQCF3, CRX, MCF2L2, SLFN12L, THUMPD1, BEND2, CHST6, CTC-281F24.3, PIWIL1, OR4A14P, CSMD3, RP1-274L7.4, CCDC198,
HTN3, ZNF793, NCMAP, TBC1D32, TRAPPC3L, TMEM213, PLEKHD1, ZFP14, SCD5, ZNF383, RPS4XP5, CIBAR1P2, RPS6KA5, CYP1A2, KCNE4, AC008565.1, OR11A1, SCAI, CLNK, PSPN, GLIPR1L2, TOGARAM2, CATSPERG, BCL2L15, MGAT4C,
TBC1D8B, WDR31, DGKB, SLC7A13, CCDC122, PTCHD1, ZSCAN30, FFAR4, SMIM21, TERB1, PACRGL, C4orf36, WFDC11, SLC60A2, ST18, SPINK9, ASTN2, ABHD1, XRCC2, ETFBKMT, SULT1B1, ANKRD36BP2, REXO1L1P, OLA1P2, RP11-526A4.1,
FAM153B, NEDD4, CEACAM22P, ZBTB8A, ZNF677, RP11-586D19.1, ZNF726, LYRM7, CDC20B, RP11-715F3.1, CCDC169, ARHGAP15, AP4S1, SLC25A30, CTB-95D12.1, ZKSCAN3, KIF6, ZNF554, ODF2L, SLC26A8, GRAMD4P7, TTC6, CTD-2521M24.4, SPP2, RP11-153M7.3,
TRIM22, TMPRSS12, LRTM3, TMEM182, SLC35E3, SSTR2, C2orf92, RORB, CFAP69, ADGRG4, RGSL1, SMIM31, NUGGC, RP11-455G16.1, GPR137C, CYP46A1, ABHD18, SV2C, GFI1B, RASGRP3, AK7, TPTE2P2, FAM186A, SCIMP, RP11-15G8.1,
MPLKIP, EFCAB3, ATP1A4, PTGES3L, SLC28A2, RP11-241F15.3, NKAP, MTFMT, RP3-399J4.4, SLC36A2, EFCAB6, MIPOL1, EIF4E, MEFV, ZNF599, RP11-478B9.2, RP11-266L9.1, ANKRD20A10P, RP11-287F9.1, TPH2, KPNA5, HDIP1, ASB18, RP11-213G2.5, NPM1P10,
MYLK3, KMO, CNOT2, LCLAT1, FBXL18, ADAM29, MTND4P31, TOPAZ1, TRIM73, CYLC2, ATP5F1AP10, DACT3, DUSP19, ZNF716, TFPI, PKD1L2, ZIK1P1, CFAP54, ZBTB25, PCDHA4, AL022344.2, KLB, SYCP1, RP11-286N22.8, AGXT,
ABO, NDST3, RP3-521E19.3, MYT1L, WBP2NL, LIX1, LRRC74B, ZNF674, C2orf81, CIR1P3, COL28A1, AP006285.1, AP006285.2, TRIM49D1, ATP6AP1L, MTCO3P39, RPL12P22, TMEM78, SIRT5, MANSC1, LRIG2, CYSLTR1, LRRD1, PSMG4, RP11-1016B18.1,
NEK5, RP11-169L17.3, AC013470.6, PDE4C, FRK, ZNF345, TPRXL, WNT9B, RP11-10F11.3, GARIN3P1, SLC19A3, PDZD7, FAM9B, LUZP2, RP11-424I3.1, FAM227A, USP33, KCNG4, VN1R8P, USHBP1, HMGB3P5, STRC, HNRNPH3P1, RP11-231I13.2, DDX4,
FSIP2, GLB1L3, RP11-77H9.1, LGSN, CCDC144A, ZNF660, ZNF785, OR52E7P, ZNHIT3, SPIB, ANKRD62, XXYAC-YM21GA2.1, ACSM2B, RP11-305A4.5, ZNF37A, YWHAQP5, MRO, CTD-2026D20.3, RPL23AP56, IZUMO2, RP11-950K24.2, SLC10A5P1, AGGF1P9, OR4G3P, CTD-2343P13.1

Transcription factor: ZNF829 (zinc finger protein 829)
